# Dom34-Hbs1 complex

Organism: Rattus norvegicus
Source: Gene Ontology annotations
Aspect: cellular component
Evidence codes: IBA biological aspect of ancestor; IEA electronic annotation; ISO sequence orthology; ISS sequence or structural similarity

A protein complex consisting of one subunit known as Dom34 or Pelota that has similarity to translation termination factor eRF1, and another subunit, Hbs1, that is a GTPase with similarity to translation termination factor eRF3. The Dom34-Hbs1 complex has a role in cotranslational mRNA quality control by promoting ribosomal subunit dissociation and peptidyl-tRNA release when translation is stalled, facilitating no-go decay and nonstop decay.

Genes annotated directly (2):
- Hbs1l (HBS1-like translational GTPase): part of, ISS; ISO
- Pelo (pelota mRNA surveillance and ribosome rescue factor): part of, ISS; IBA; IEA; ISO

Identifier: GO:1990533
Synonyms: Dom34:Hbs1 complex
Parent terms: is a protein-containing complex
